Organism: Homo sapiens
Source: Enrichr library Rare Diseases AutoRIF Gene Lists
Set type: genes associated with a disease
Resource: https://amp.pharm.mssm.edu/geneshot/

Genes (102):
BCL6, TLE5, EFS, MUM1, KIT, CARS1, CD19, TP53, CD34, CD163, CD5, FAS, TCF3, CARD11, CD68, PAX5, NOTCH1, CCK, CRP, ITCH, CD40, CD38, RELA, MDM2, CDKN1A,
CD44, FOXP3, CD37, DNMT3A, REL, IDH2, KMT2D, BID, BTK, CASP3, IRF4, CDKN2A, CD4, CD27, MTOR, CXCL12, SYK, JAK3, PIM1, REN, CDK4, NRM, BCL10, BCR, MYD88,
SRC, TET2, CASP8, IL10, GAN, PDCD1, B2M, ABCB1, FOXP1, MALT1, MYC, SCT, DDIT3, ATM, CREBBP, CD22, CD274, LPL, CD79A, CD28, STAT3, ALK, BAX, KY, BRAF,
MKI67, CD7, JAK1, CXCL13, EZH2, TNF, JAK2, RHO, PRDM1, IL6, NODAL, POLE, PTEN, AGA, HP, TNFAIP3, CCND1, BAD, CD2, CCR4, BCL2, IVL, MCL1, SOX11, RHOA,
CXCR4, CD79B

Set: Lymphosarcoma
